# alpha-amylase activity

Organism: Drosophila melanogaster
Source: Gene Ontology annotations
Aspect: molecular function
Evidence codes: IBA biological aspect of ancestor; IDA direct assay; IEA electronic annotation; ISS sequence or structural similarity; TAS traceable author statement

Catalysis of the endohydrolysis of (1->4)-alpha-D-glucosidic linkages in polysaccharides containing three or more alpha-(1->4)-linked D-glucose units.

Genes annotated directly (3):
- Amy-d (Amylase distal): enables, TAS PMID:11156987; IEA; ISS; IBA
- Amy-p (Amylase proximal): enables, TAS PMID:11156987; IDA PMID:27312592; IDA PMID:33978737; IDA (part of carbohydrate catabolic process) PMID:37513201; 3 more
- Amyrel (Amylase related): enables, IDA PMID:27312592; IDA PMID:33978737; IEA; ISS; 1 more

Identifier: GO:0004556
Parent terms: is a amylase activity
